Organism: Pseudomonas aeruginosa PAO1
Source: Gene Ontology annotations
Aspect: molecular function
Evidence codes: IEA electronic annotation

Genes annotated directly (1):
- nirB: enables, IEA

Further genes annotated to more specific terms (2):
nirD, nirS

GO term: nitrite reductase activity
Catalysis of the reaction: nitrite + acceptor = product(s) of nitrate reduction + reduced acceptor.
Identifier: GO:0098809
Parent terms: is a oxidoreductase activity, acting on other nitrogenous compounds as donors
Child terms with annotated genes: nitrite reductase [NAD(P)H] activity (1); nitrite reductase (NO-forming) activity (1)
